clitoromegaly
Homo sapiens, Harmonizome dataset HPO Gene-Disease Associations

Increased size of the clitoris. (Human Phenotype Ontology, HP_0000057)

Link: http://compbio.charite.de/hpoweb/showterm?id=HP:0000057
Set type: phenotype
Association: gene-phenotype associations by mapping disease genes to disease phenotypes
Measurement: association by data aggregation

Genes (21):
- ABCD3 (ATP binding cassette subfamily D member 3)
- AGPAT2 (1-acylglycerol-3-phosphate O-acyltransferase 2)
- ATIC (5-aminoimidazole-4-carboxamide ribonucleotide formyltransferase/IMP cyclohydrolase)
- ATR (ATR checkpoint kinase)
- BSCL2 (BSCL2 lipid droplet biogenesis associated, seipin)
- CD96 (CD96 molecule)
- CYP11B1 (cytochrome P450 family 11 subfamily B member 1)
- ESCO2 (establishment of sister chromatid cohesion N-acetyltransferase 2)
- FGFR2 (fibroblast growth factor receptor 2)
- FRAS1 (Fraser extracellular matrix complex subunit 1)
- FREM2 (FRAS1 related extracellular matrix 2)
- GRIP1 (glutamate receptor interacting protein 1)
- INSR (insulin receptor)
- MAP3K1 (mitogen-activated protein kinase kinase kinase 1)
- ORC1 (origin recognition complex subunit 1)
- ORC4 (origin recognition complex subunit 4)
- PEX1 (peroxisomal biogenesis factor 1)
- PEX5 (peroxisomal biogenesis factor 5)
- POR (cytochrome p450 oxidoreductase)
- TALDO1 (transaldolase 1)
- UBR1 (ubiquitin protein ligase E3 component n-recognin 1)
